Organism: Homo sapiens
Source: DSigDB
Evidence: ChEMBL activity

Targets (1):
- HPGD (15-hydroxyprostaglandin dehydrogenase): Potency 28183.8 nM; Potency 31622.8 nM

Compound: 5,7-Dichlorokynurenic acid
